# LYZ

Organism: Homo sapiens
Source: Harmonizome dataset Pathway Commons Protein-Protein Interactions
Set type: interacting protein
Association: protein-protein associations from low-throughput or high-throughput protein-protein interaction data
Measurement: association by data aggregation

lysozyme. This gene encodes human lysozyme, whose natural substrate is the bacterial cell wall peptidoglycan (cleaving the beta[1-4]glycosidic linkages between N-acetylmuramic acid and N-acetylglucosamine). Lysozyme is one of the antimicrobial agents found in human milk, and is also present in spleen, lung, kidney, white blood cells, plasma, saliva, and tears. The protein has antibacterial activity against a number of bacterial species. Missense mutations in this gene have been identified in heritable renal amyloidosis. [provided by RefSeq, Oct 2014] (NCBI Entrez Gene Database, 4069)

Genes (894):
ATP2A2, RPN2, PABPC1, PSMD1, C1QBP, KRT77, MPHOSPH10, SQSTM1, WDR48, IK, HMGA2, RNASE3, DHRS2, RBM15, CAT, PSMC1, NCOA3, MRPS22, ATP5F1A, TRIM25, QKI, BANF1, CAMKK2, PATL1, GFAP,
RBMX, PSMD12, HSD17B8, HNRNPA0, PKN2, RPL12, YWHAQ, LGALS7B, RTRAF, MTREX, DEFA3, ARG1, DYNC1LI1, CAPRIN1, KHDRBS1, MARCKSL1, POLB, KCTD10, ASPH, USP1, PRPF8, MORF4L2, API5, AP2M1, MYL6,
CGGBP1, LSM14A, LRRK1, CCT2, CNBP, SF3B1, RANBP2, PSMD3, PRKACA, KRT16, IDS, LAMA5, IGF2BP3, PEG3, PARP1, RUVBL2, RPS16, G3BP2, IARS1, KRT18, EXOSC4, EIF3H, PKP1, PRPF31, EIF3L,
H1-4, NQO2, H1-3, SPTBN1, EIF4B, RANGAP1, DHX9, DCAF11, H2AJ, PES1, AZU1, RPL23, GLUD1, COPB1, STAT1, KRT13, TIAL1, AIMP1, EXOSC9, HSPA1B, PHLPP1, NOB1, PABPC4, U2AF2, POLD1,
NOP2, ATAD3C, SRRT, IGLC6, YWHAG, RPL27, MRE11, RPS9, DRG1, CALML5, RPS26, LGALS3BP, DDX6, PCBP3, RACK1, LSM6, LTF, KPNA4, ALDH3A2, ALYREF, HMGB3, SMC4, FUS, MCM5, USP10,
PUS7, XRCC1, MAP3K11, ILF3, PTRH2, RPS11, RPL3, DNAJC13, TGM3, PRKAA1, RFC1, HSPA8, H2BC7, NUCLEOLIN, SRP9, AURKA, ZRANB2, PKN1, STAU1, MED17, TNK2, RRP12, KARS1, RUVBL1, NONO,
RPL36AL, PRRC2A, PRPF6, SIK3, MSI2, HNRNPAB, MAZ, CMAS, MYLK2, RPL14, RPS21, PDPK1, DIS3, YBEY, CPSF6, ACTN4, GYS1, HNRNPH3, RFC5, CDK2, TRIM28, TRA2B, CCT6A, COPE, PFN1,
MAPK14, DAP3, CLU, SDAD1, HRNR, HNRNPA3, RPS19, BCLAF1, ACACA, POLR3D, RBBP7, EIF3G, FEN1, SNRPD2, CALML3, PSMB4, ALDH16A1, RPS6, TNIK, STK3, USP25, SRSF3, SSRP1, RPS7, SPR,
DDX3X, SYNE1, MRPS2, PPL, DDB2, G3BP1, RPL23A, PABPC5, H2AC12, ANXA1, RPL7, EXOSC8, NRIP1, REPIN1, ILF2, NCOR1, POLR3C, CALCOCO2, PECR, XRCC6, FASTKD2, DYNLL1, SNRPB2, EPRS1, KRT9,
TARDBP, RPL6, PSMD2, RPL17, KRT6B, LIMA1, DDX42, ZC2HC1A, H2AC14, ESR1, LRPPRC, SNRPA1, KRT2, POLDIP3, AAK1, RPS12, UTP14A, EFTUD2, HSPA9, PKM, SLIRP, HNF1A, RPS6KA6, EEF2, RPL11,
KPNA1, DBR1, PTRH1, NPLOC4, TANK, DDR1, TMED9, IGLC1, ULK3, AZI2, PSMB1, SRSF2, RPL4, LIN28B, DKC1, SYK, RPS2, MRPS17, POLR2E, LSM14B, RPS3A, MACF1, LARP1, COPS6, IGLC2,
NAT10, KLF16, EEF1D, KRT19, TAGLN2, SMARCC1, SSB, STK10, DDX18, YWHAB, SURF4, APTX, RPL36A, FUBP1, VHL, KCTD13, USP7, TMED2, KRT17, RPS20, PTBP1, RALY, H1-0, GNL3, GAPDH,
CDC5L, HSPB1, ALB, FER, MARK4, FBXO22, ZC3H4, PSMA7, HSP90AB1, ATF2, RPLP0, SNRNP200, TP53BP1, NEDD8, RPA3, DRAP1, EPB41L2, PSMD4, NMT1, DMBT1, PCBP1, COPA, EIF2S1, EEF1G, ATIC,
GRWD1, MARK2, UBC, RSL1D1, YWHAE, A1CF, PARP2, HNRNPU, SREK1, RPS23, TBKBP1, MICU1, XRN2, RFC3, GPRC5A, SSBP1, NXF1, WRAP73, MARK3, STK4, MLEC, DLAT, ACLY, USP4, SART1,
TUBB4B, SPI1, EXOSC2, TBK1, EPB41, HDAC6, CRK, TRA2A, SRPK1, CHMP2A, FTSJ3, POU2F1, PLK1, HMGB2, RPS6KA1, H2AC13, RPL27A, VCP, HSPD1, DPY30, PRKCA, H1-10, GSK3B, TIMM13, MARS1,
RFC4, HACD3, PSMA6, DR1, EXOSC5, MGME1, YTHDF2, RRBP1, EIF2S2, EZR, FN1, SRSF11, FAM120A, PSMC4, HEXIM2, NOP9, QARS, RBM3, EIF4H, POLR3H, HNRNPL, RPS6KA4, NUAK1, RARS1, CTNND1,
ZC3HAV1, PTCD3, DSG1, CHCHD1, FASN, NFAT5, MOGS, RPL35, NELFB, PRKDC, NAP1L1, MNDA, LUC7L, RPS25, HNRNPF, PRPF19, RPL18A, H2BC14, TNPO1, GCN1, H2BC1, MRPS27, GAK, AHNAK, PSMC5,
RPL24, SF3B4, DDX1, SND1, POLR3B, C19orf53, ZNHIT3, ALKBH5, LIG3, RPL30, FLG, EXOSC7, ARID3B, RBM42, PSMA2, LLGL2, STAT2, RPLP0P6, KRT5, METTL17, PSMD13, PRDX1, LDHA, ZG16B, GRK5,
DYNC1LI2, HNRNPD, RPL31, SNRPD1, CALR, KRT80, SMARCAL1, ATP5F1B, UHRF1, PSMC3, RTCB, EMG1, DDX21, RBM4, NOLC1, DDX17, SOX9, ABCC5, DCXR, RPL8, RPS17, HSDL2, ZFP91, H2BC12, RPL26L1,
AP2B1, APOBEC3C, ELN, DSC1, CPSF1, FLII, ARID3A, CAD, AP2A1, CCT4, DNAJC9, KRT78, CAVIN1, DIS3L2, TCEANC2, GANAB, H2BC13, TOP1, PRKAG2, KPNB1, PSMD11, SYNCRIP, RBMS1, RPP30, DAZAP1,
RPL13, RPL38, WRNIP1, RBM27, ANP32A, RPN1, RPS27, RAN, CHLSN, PRMT1, MPO, TMED10, LRRC59, H2AC19, EPPK1, YBX3, TCP1, MYO6, SERBP1, ENO1, GUF1, CPSF2, MDN1, SRP14, HNRNPR,
DECR1, IL25, IPO7, TRMT112, JUP, SUPT5H, BCAP31, MRPS9, GDF15, STRAP, BTBD9, ARFGEF2, MRPS6, HKDC1, BYSL, IGF2BP1, TFG, POLG, RPL18, RNMT, PRKAB2, RPL7A, U2AF1, EIF3A, YTHDF1,
RPA2, POLR3A, DDX54, EXOSC6, EIF2S3, NEDD1, PRTN3, TNK1, TUBA1C, IKBKE, MGMT, HSP90AA1, RPL10A, SPTAN1, POLR3E, GSN, SRSF6, MRPS15, H2AC7, H2BC5, ASF1A, MPG, DEFA1, SIK2, POLRMT,
CRCP, GSK3A, USP39, COBLL1, CCDC86, DDB1, TAF15, SMARCA5, CWF19L1, KHK, ASAH1, XPA, TRIP6, KRT6A, FYTTD1, GEMIN5, IGHG1, CALD1, RPL22, PIGK, UBA52, RPS24, POLR1A, TSLIG3B, CTCF,
RBM39, FARP1, NUDT21, RPS29, GEMIN4, SF3A3, PSMC2, KPNA3, PRKCSH, EXOSC10, POLR2H, EXOSC1, S100A8, H2BC9, SNRPD3, MSH6, HNRNPH1, HNRNPLL, SMU1, H2AC6, CBX3, TUBA1B, EIF3E, CCT3, NOL7,
TRMT6, MRPS35, CKB, KRT4, LSM7, ALKBH2, ANXA2, TRIM24, MSH2, DEFA4, RPS6KA3, LAD1, GPATCH4, TSLIG2, RPS4Y1, TRMT61A, BUD23, DTYMK, PSMA4, DARS1, POLR3F, XPO1, TUBA4A, EML4, MED30,
ZC3H15, KRT15, MRPS23, HSD17B4, CAMK2G, PTK2B, FXR1, FLG2, RPL15, PSMC6, SUB1, FBL, TPR, H2AC20, H1-2, RPL19, PUF60, H4C6, HNRNPC, CCT7, DYNC1I2, MARCKS, ELF1, CMSS1, DECR2,
DDX3Y, CCDC88C, TFAM, DYNC1H1, MSH3, NSUN2, RPL26, UPF1, PIP, HNRNPDL, IGHG2, PEG10, RNF114, SET, CAMSAP3, HNRNPK, PLA2G7, EHHADH, RPL13A, CAMK1D, LSM1, ACTB, MCM3, SMAD6, PIM1,
ESR2, LCN1, NUMA1, SF3B2, USP28, HDLBP, CTSG, PSPC1, HSPA5, RPL10, HSP90B1, ZNF787, H2AC25, RPS13, NME2, FLNA, POLR1C, LAMB2, MYH9, RPUSD3, FLNB, CSNK2A1, RPS15A, INTS3, A2M,
YBX1, H2AC4, PBXIP1, MRPS31, SHMT2, FOXK2, UBAP2L, EIF3I, HNRNPA2B1, RBM12, RFC2, DDX20, RPL35A, NUSAP1, S100A9, ELANE, HSPH1, RPS14, ABCD3, H2BC15, AIMP2, YWHAZ, RBM19, PHB1, DDX28,
PPP1CA, POP5, KRT7, LSM3, TOP3A, RPSA, HEXIM1, RPL37A, GTF2E2, EPB41L5, SFPQ, RPS5, XRCC5, MAPK8, POLR1D, DDOST, LSM2, SPATS2L, EIF3F, RPS8, MVP, TBL2, TIA1, RECQL, ADD3,
TTN, RPL32, RBM28, PCBP2, PRKCD, ERI1, DCD, KRT1, DHX15, RPA1, RPS3, MAP4, SRSF7, CAMK2D, GAR1, SGPL1, NAA38, CPSF7, LARS1, PDIA4, LARP4B, EIF3C, ECPAS, CEP57, CCDC59,
NPM1, NOA1, HSPA4, MED4, GTF2B, DLST, PRKAG1, KTN1, IGF2BP2, DUS3L, KRT8, COA5, ADD1, AUH, DDX5, H3-3A, PDF, PLEC, KHSRP, IGKC, SF1, AARD, TSLIG3A, CDK3, MAP1B,
THAP11, PSIP1, PRKAB1, AURKB, TUBB, HMGA1, SATB1, RPLP1, LUC7L2, EIF3D, IQGAP1, RPS28, FOXK1, IKBKB, RTCA, PARP11, IMPDH2, PNKP, GOLGB1, NFKBIB, CKAP4, RPS4Y2, CSE1L, CELF1, CUL4B,
HNRNPA1, CLTC, DSP, HMGB1, EIF3B, CENPV, KRT14, COPB2, KRT10, PABPN1, CDH1, CIRBP, HSCB, RBM14, NFATC2IP, POLG2, HNRNPM, PPIA, THRAP3, H2BC18, KIFC1, SRSF5, ELAVL1, BMP2K, EIF4G1,
TMEM214, ACOX1, RPS10, RPS18, IGHA1, MELK, EWSR1, PRKAA2, HP1BP3, RPS4X, RPL5, KLHL9, GTF2I, RNASEH1, TFPI, SF3A1, H1-5, SF3B3, CSDE1

Link: http://www.ncbi.nlm.nih.gov/gene/4069
